Signature: Brain_Tso06_21genes
Species: Homo sapiens
Database: GeneSigDB
Description: Table 2. Distinct GAGs expressed at higher levels in secondary glioblastomas compared with astrocytomas NOTE: Analysis was based on a cutoff of a 2.5-fold increase in relative expression (P < 0.05) in secondary glioblastomas compared with astrocytomas.
Tissue: Brain
Study organism: Human
Platform: affy_U133A
Source paper: PMID 16397228, Table21

Genes (19):
ASPM CCNB1 CDKN3 CKS2 DTL ECT2 FOXM1 GAS1 HMGB2 KIF14 KIF20A KIF4A NCAPG PCLAF PRC1 PTTG1 TMSB15A UBE2C ZWINT
